# hypotrichosis 2

Organism: Mus musculus
Source: Alliance of Genome Resources disease annotations
Evidence codes: IEA electronic annotation

A hypotrichosis that has material basis in a autosomal dominant mutation of the CDSN gene on chromosome 6p21.33.

Associated genes (1):
- Cdsn (corneodesmosin): implicated via orthology, IEA based on CDSN (Hsa)

Identifier: DOID:0110699
Synonyms: HTSS; HTSS1; hypotrichosis simplex of scalp; hypotrichosis simplex of the scalp 1; hypotrichosis, Spanish type; HYPT2
Parent terms: is a autosomal dominant disease; is a hypotrichosis
